# Ureteral obstruction

Organism: Homo sapiens
Source: DisGeNET, curated associations
Class: Disease or Syndrome

Associated genes (24):
- FN1 (fibronectin 1): score 0.40; CTD; 1 papers
- CCL2 (C-C motif chemokine ligand 2): score 0.40; CTD; 1 papers
- TGFB1 (transforming growth factor beta 1): score 0.40; CTD; 1 papers
- SMAD3 (SMAD family member 3): score 0.39; CTD; 1 papers
- AGT (angiotensinogen): score 0.34; CTD; 1 papers
- NOS2 (nitric oxide synthase 2): score 0.32; CTD; 1 papers
- SERPINE1 (serpin family E member 1): score 0.32; CTD; 1 papers
- RELA (RELA proto-oncogene, NF-kB subunit): score 0.32; CTD; 1 papers
- SNAI1 (snail family transcriptional repressor 1): score 0.32; CTD; 1 papers
- MMP7 (matrix metallopeptidase 7): score 0.31; CTD; 1 papers
- NPPC (natriuretic peptide C): score 0.31; CTD; 1 papers
- TGFB2 (transforming growth factor beta 2): score 0.31; CTD; 1 papers
- ACTA2 (actin alpha 2, smooth muscle): score 0.30; CTD; 1 papers
- COL3A1 (collagen type III alpha 1 chain): score 0.30; CTD; 1 papers
- EDN1 (endothelin 1): score 0.30; CTD; 1 papers
- HES1 (hes family bHLH transcription factor 1): score 0.30; CTD; 1 papers
- NOS3 (nitric oxide synthase 3): score 0.30; CTD; 1 papers
- NPPA (natriuretic peptide A): score 0.30; CTD; 1 papers
- NPPB (natriuretic peptide B): score 0.30; CTD; 1 papers
- CCL20 (C-C motif chemokine ligand 20): score 0.30; CTD; 1 papers
- HEY1 (hes related family bHLH transcription factor with YRPW motif 1): score 0.30; CTD; 1 papers
- HEY2 (hes related family bHLH transcription factor with YRPW motif 2): score 0.30; CTD; 1 papers
- HIPK2 (homeodomain interacting protein kinase 2): score 0.30; CTD; 1 papers
- CLTRN (collectrin, amino acid transport regulator): score 0.30; CTD; 1 papers

UMLS: C0041956
